Curated Gene Ontology annotations of one organism
Evidence codes: ISS sequence or structural similarity

extracellular region (cellular component, GO:0005576)
- Q5I4B8 (DELTA-actitoxin-Oor1a): located in, ISS
- Q5I2B1 (DELTA-actitoxin-Oor1b): located in, ISS

nematocyst (cellular component, GO:0042151)
- Q5I4B8: located in, ISS
- Q5I2B1: located in, ISS

Organism: Oulactis orientalis
